z disc
Homo sapiens, Harmonizome dataset COMPARTMENTS Curated Protein Localization Evidence Scores

Platelike region of a muscle sarcomere to which the plus ends of actin filaments are attached. (Gene Ontology, GO_0030018)

Set type: cellular component
Association: protein-cellular component associations by integrating evidence from manual literature curation
Measurement: association by literature curation

Genes (94):
- FHOD3 (formin homology 2 domain containing 3)
- DES (desmin)
- PALLD (palladin, cytoskeletal associated protein)
- NEBL (nebulette)
- DST (dystonin)
- MYOT (myotilin)
- FBP2 (fructose-bisphosphatase 2)
- FRG1 (FSHD region gene 1)
- TRIM63 (tripartite motif containing 63)
- SYNE2 (spectrin repeat containing nuclear envelope protein 2)
- FLNB (filamin B)
- NEB (nebulin)
- OBSCN (obscurin, cytoskeletal calmodulin and titin-interacting RhoGEF)
- SORBS2 (sorbin and SH3 domain containing 2)
- DNAJB6 (DnaJ heat shock protein family (Hsp40) member B6)
- PARVB (parvin beta)
- ACTN2 (actinin alpha 2)
- LDB3 (LIM domain binding 3)
- SYNE1 (spectrin repeat containing nuclear envelope protein 1)
- CSRP3 (cysteine and glycine rich protein 3)
- HRC (histidine rich calcium binding protein)
- NEXN (nexilin F-actin binding protein)
- IGFN1 (immunoglobulin like and fibronectin type III domain containing 1)
- TTN (titin)
- MYOZ2 (myozenin 2)
- SRI (sorcin)
- FKBP1B (FKBP prolyl isomerase 1B)
- FKBP1A (FKBP prolyl isomerase 1A)
- CAPN3 (calpain 3)
- TCAP (titin-cap)
- BMP10 (bone morphogenetic protein 10)
- ATP2B4 (ATPase plasma membrane Ca2+ transporting 4)
- PAK1 (p21 (RAC1) activated kinase 1)
- OBSL1 (obscurin like cytoskeletal adaptor 1)
- SLC4A1 (solute carrier family 4 member 1 (Diego blood group))
- KY (kyphoscoliosis peptidase)
- SYNPO2 (synaptopodin 2)
- AHNAK2 (AHNAK nucleoprotein 2)
- PSEN2 (presenilin 2)
- CACNA1D (calcium voltage-gated channel subunit alpha1 D)
- PSEN1 (presenilin 1)
- CACNA1C (calcium voltage-gated channel subunit alpha1 C)
- CTNNB1 (catenin beta 1)
- ANK2 (ankyrin 2)
- KCNE1 (potassium voltage-gated channel subfamily E regulatory subunit 1)
- SCN8A (sodium voltage-gated channel alpha subunit 8)
- RYR2 (ryanodine receptor 2)
- PDE4B (phosphodiesterase 4B)
- SCN1A (sodium voltage-gated channel alpha subunit 1)
- SCN3B (sodium voltage-gated channel beta subunit 3)
- CASQ2 (calsequestrin 2)
- JUP (junction plakoglobin)
- SLC8A1 (solute carrier family 8 member A1)
- BIN1 (bridging integrator 1)
- PGM5 (phosphoglucomutase 5)
- FHL3 (four and a half LIM domains 3)
- MYPN (myopalladin)
- XIRP2 (xin actin binding repeat containing 2)
- SPHKAP (SPHK1 interactor, AKAP domain containing)
- KCNN2 (potassium calcium-activated channel subfamily N member 2)
- FHL2 (four and a half LIM domains 2)
- PPP2R5A (protein phosphatase 2 regulatory subunit B'alpha)
- CRYAB (crystallin alpha B)
- MYL12A (myosin light chain 12A)
- ACTN4 (actinin alpha 4)
- ACTN1 (actinin alpha 1)
- MYH6 (myosin heavy chain 6)
- MYH7 (myosin heavy chain 7)
- KCNA5 (potassium voltage-gated channel subfamily A member 5)
- CAVIN4 (caveolae associated protein 4)
- SPTAN1 (spectrin alpha, non-erythrocytic 1)
- PPP3CA (protein phosphatase 3 catalytic subunit alpha)
- AKAP4 (A-kinase anchoring protein 4)
- GLRX3 (glutaredoxin 3)
- HDAC4 (histone deacetylase 4)
- ITGB1BP2 (integrin subunit beta 1 binding protein 2)
- MYL9 (myosin light chain 9)
- JPH2 (junctophilin 2)
- JPH1 (junctophilin 1)
- ANK3 (ankyrin 3)
- ANK1 (ankyrin 1)
- ADRA1A (adrenoceptor alpha 1A)
- CAPZB (capping actin protein of muscle Z-line subunit beta)
- S100A1 (S100 calcium binding protein A1)
- MYL12B (myosin light chain 12B)
- SYNC (syncoilin, intermediate filament protein)
- KRT8 (keratin 8)
- HOMER1 (homer scaffold protein 1)
- SYNPO2L (synaptopodin 2 like)
- FBXO32 (F-box protein 32)
- KRT19 (keratin 19)
- HSPB1 (heat shock protein family B (small) member 1)
- BAG3 (BAG cochaperone 3)
- MYOZ3 (myozenin 3)
